GO term: dendrite terminus
Species: Homo sapiens
Database: Gene Ontology annotations
Description: A structure at the distal end of a dendrite adapted to carry out a specific function, e.g. dendriole.
Identifier: GO:0044292
Synonyms: dendrite terminal; terminal specialization of a dendrite
Parent terms: is a cellular anatomical structure; part of dendrite
Child terms with annotated genes: dendriole (2); dendritic growth cone (8)
Aspect: cellular component
Evidence codes: IBA biological aspect of ancestor; IEA electronic annotation; ISS sequence or structural similarity

Genes annotated directly (2):
- GPR179 (G protein-coupled receptor 179): is active in, ISS (part of ON-bipolar cell; part of outer plexiform layer of retina)
- SLC32A1 (solute carrier family 32 member 1): is active in, IBA | located in, IEA

Genes annotated directly: located in, IEA (4):
- IFT20 (intraflagellar transport 20)
- IFT52 (intraflagellar transport 52)
- IFT57 (intraflagellar transport 57)
- RGS7 (regulator of G protein signaling 7)

Further genes annotated to more specific terms (10):
CALB2 CDKL5 COBL GRM1 HSP90AA1 HSP90AB1 MAP2 MAPK8IP1 PTCH1 TAOK2
